serine biosynthesis (phosphorylated route)
Homo sapiens, HumanCyc, ConsensusPathDB

Genes (4):
PHGDH VPS29 PSAT1 PSPH
